# Imatinib

Organism: Homo sapiens
Source: DSigDB
Evidence: PubChem bioassay activity

Targets (7):
- EYA2 (EYA transcriptional coactivator and phosphatase 2): Potency 9.53 uM
- DDR1 (discoidin domain receptor tyrosine kinase 1): 0.7 uM
- SMAD3 (SMAD family member 3): Potency 12.5893 uM
- YES1 (YES proto-oncogene 1, Src family tyrosine kinase): Potency 27.4038 uM
- TDP1 (tyrosyl-DNA phosphodiesterase 1): Potency 11.2202 uM; Potency 17.7828 uM
- ABL2 (ABL proto-oncogene 2, non-receptor tyrosine kinase): 10.0 uM
- ABL1 (ABL proto-oncogene 1, non-receptor tyrosine kinase): 8.5 uM
